Organism: Mus musculus
Source: Alliance of Genome Resources disease annotations
Evidence codes: IEA electronic annotation

Associated genes (1):
- Scarb2 (scavenger receptor class B, member 2): implicated via orthology, IEA based on SCARB2 (Hsa)

Disease: progressive myoclonus epilepsy 4
A progressive myoclonus epilepsy characterized by progressive myoclonic epilepsy often associated with renal failure that has material basis in homozygous or compound heterozygous of mutation in the SCARB2 gene on chromosome 4q21.1.
Identifier: DOID:0111444
Synonyms: action myoclonus-renal failure syndrome; AMRF; EPM4; myoclonus nephropathy syndrome; myoclonus-nephropathy syndromes; progressive myoclonic epilepsy 4
Parent terms: is a autosomal recessive disease; is a kidney failure; is a progressive myoclonus epilepsy
